PAX3 (paired box 3)
Homo sapiens, ChEA3 tissue library, hematopoietic

Content: genes co-expressed with the factor in samples of this tissue

Co-expressed genes (300):
VN1R25P VN1R37P RP11-420O16.2 FKBP4P1 FAM228A CTB-158E9.2 RP11-570J4.1 SRD5A3 VN1R40P CAPN6 TRPC5 SYT9 RP11-441M10.1 RP11-329J18.4 MYNN GUSBP6 RP5-867C24.1 MSRB1P1 MYO18A PABPC1L2A HSD17B7 KCTD21 RP1-39G22.4 ZNF624 ZNF90P1
GFOD1 SPRYD4 DLGAP2 AC022819.1 RP11-231P20.5 RP11-245G13.1 ZC3H14 TXNDC2 RPL29P23 RP11-927P21.8 EPHX4 ZSWIM7 NSUN6 MTND6P5 CHRNA1 OR6C6 WDR54 RP11-15H20.2 AP000347.4 RBMXP2 AC092646.2 MIR1915HG RP11-326C3.4 CDADC1 MTND1P11
AP3B2 RPL6P29 RP11-142C4.4 CEP76 RPL36AP33 RP11-963H4.2 RP11-409K20.7 RP11-154P18.2 MAPK8 SUMO2P18 RP11-397E7.1 OR52B5P CROCCP4 PTTG2 NUDT19P4 CDSN RP11-710E1.1 PROKR1 RP11-448K10.1 APLP1 RPL21P50 RP13-77O11.12 MTND4LP20 AC093084.1 RP11-366M4.18
ACTRT2 VN1R28P IGLJ5 KRTAP10-13P TTC9B LARP7P4 MS4A8 OR8D2 RARB RP11-753C18.8 OR5BN2P RP11-402P6.9 SLC7A5P1 RPS28P1 RP4-663N10.2 KLK8 SLC38A11 NUCLEOLINP1 AC018735.1 RP11-402P6.15 AP001425.14 PRB1 RP11-45D17.1 SEC63P1 PTMAP6
ARHGEF9 HOXD11 COA8 RP11-9J18.1 CYP2C19 STON2 ZNF863P AP4S1 POU5F1P7 ECRG4 NDUFB9P1 ZNF667 RP11-147B8.4 SDSL PPBPP1 CIMAP1C ITPRID1 LINC02914 FAM90A2P EIF4A2P3 CSNK1A1P1 TRIM60P16 RP11-475E11.9 PNO1 TRIM6
AOX1 CCDC140 LRRC56 CDK14 HNRNPA1P14 ATP8A2P3 RP11-123J14.1 CIMIP4 PDLIM1P1 WDR93 INTS4P2 DERL2 RP11-287D1.3 RP11-41L14.1 ZFP42 TMPRSS15 NEK1 ZNF724 RUNDC3B ZNF233 SPATA31C1 RBM22P13 MTND4P30 PRKAB1 RSL24D1P2
TMEM145 PNLIPRP1 AC016991.1 ELOA3DP NENFP3 GSG1 RP1-296G17.3 CFHR4 A1BG AC004953.1 CCDC200 RP11-511B7.1 STRA6 RP11-55J15.2 SFMBT1 RP11-266I3.1 AGMAT GUCY2F SYNE4 MTND1P6 CTD-3233P19.8 ZNF736P2Y FAM25G CHST6 DBNDD1
WNK3 RPL17P19 FZD10 RP11-268G12.2 CEACAM16 VXN MAPT RP11-718B12.1 SLC4A9 USHBP1 RP11-338O1.3 DRAXIN TATDN1 AMER2 RRN3P1 KIR3DX1 MTND2P26 INKA2 CPAMD8 SIRT1 TLL2 RP11-382N13.4 MILR1 OR52K2 RPL23AP63
LRRC37A9P LRRD1 RBMXP4 MTND2P32 ZNF835 RP11-231P20.2 MBL1P RP13-643D4.1 PLP1 RP11-713H12.1 TRAV36DV7 ZNF625 RP11-252P18.1 RPP14 SSTR2 RPL23AP87 TACC2 BBS10 LLPH TSPY13P RP11-597G23.1 KCP HNRNPA1L3 RP11-408E5.4 PPP1R8P1
ARMC2 SCRG1 ESR2 RPL23AP29 HK2P1 FTLP10 TM2D1 ATP6V0A2 TAC1 KIAA1210 MTND5P28 CLEC4E CABYR GLB1 AC005740.3 CIMIP5 SKINT1L OR2Y1 SRIP2 CLDN16 ZNF502 RPL23AP23 CA6 GLB1L3 MTCO2P27
RP11-340C20.3 RAB36 ZNF616 AC112229.1 PRPF38AP1 SYP OR10AE1P RP11-404K5.1 FAM241B ZNF705A TRMT112P3 UNC45B TFAP4 OR5BJ1P RPL23AP46 NLGN3 PAIP1P1 SPDYE21 TNMD TM4SF19-DYNLT2B TTC16 RCC2P1 DMGDH CRPPA AC025263.3
IFRD1 ZNF550 ZG16 SOD1P2 HAMP RP11-374M1.7 BNIP3P5 ZNF404 PCDHB14 NCKAP1 ZC3H8 AL354822.1 KCNJ5 SPDYE1 AC110926.4 ASPA ZNF470 SRGAP2B LAMA2 DYNC1I1 RP11-478C6.6 ACACB NXPE3 SLC2A8 ADM2
